defense response to Gram-positive bacterium
Dictyostelium discoideum, Gene Ontology annotations

Reactions triggered in response to the presence of a Gram-positive bacterium that act to protect the cell or organism.

Identifier: GO:0050830
Synonyms: defence response to Gram-positive bacteria; defence response to Gram-positive bacterium; defense response to Gram-positive bacteria
Parent terms: is a defense response to bacterium
Aspect: biological process
Evidence codes: IDA direct assay; IMP mutant phenotype; ISS sequence or structural similarity

Genes annotated directly (12):
- alyD-2 (hypothetical protein): involved in, ISS PMID:15640146
- alyC (hypothetical protein): involved in, ISS PMID:15640146
- tsg101 (tumor susceptibility gene 101 protein): acts upstream of or within, IMP PMID:37202382
- modA (alpha-glucosidase II): acts upstream of or within, IMP PMID:39377588
- atg1 (ULK family protein kinase): involved in, IDA PMID:28414774
- alyD-1 (hypothetical protein): involved in, ISS PMID:15640146
- atg8 (autophagy protein 8): involved in, IDA PMID:28414774
- alyA (hypothetical protein): involved in, IDA PMID:15640146
- DDB_G0290971 (hypothetical protein): involved in, IMP PMID:37070811
- lmpA (lysosomal integral membrane glycoprotein): involved in, IDA PMID:30054386
- osbH (oxysterol binding family protein, member 8): acts upstream of or within, IMP PMID:37676004
- alyB (hypothetical protein): involved in, ISS PMID:15640146
